# mRNA destabilization

Organism: Drosophila melanogaster
Source: Gene Ontology annotations
Aspect: biological process
Evidence codes: IBA biological aspect of ancestor; IMP mutant phenotype

Any process that decreases the stability of an mRNA molecule, making it more vulnerable to degradative processes. Messenger RNA is the intermediate molecule between DNA and protein. It includes UTR and coding sequences. It does not contain introns.

Genes annotated directly (2):
- CG2145 (uncharacterized protein): involved in, IMP (part of post-transcriptional gene silencing; part of negative regulation of lipid catabolic process) PMID:37803019
- Ythdf (YTH N6-methyladenosine RNA binding protein): involved in, IBA

Further genes annotated to more specific terms (80):
AGO1, AGO2, AGO3, aub, CG15262, CG31759, CG42360, CG6576, Cnot4, cu, cup, Cyp40, DCP1, DCP2, Dcps, Edc3, Fmr1, Ge-1, gw, Kots, krimp, LSm1, Marf1, me31B, mir-1,
mir-1011, mir-11, mir-12, mir-124, mir-125, mir-137, mir-210, mir-252, mir-263b, mir-276a, mir-277, mir-279, mir-283, mir-2b-1, mir-317, mir-31a, mir-5, mir-8, mir-92a, mir-964, mir-965, mir-969, mir-980, mir-9a, mir-9b,
mir-ban, mir-bft, mir-let7, mkg-p, Not1, Not10, Not11, Not3, Pabp2, PAN2, PAN3, Patr-1, pcm, piwi, Pop2, Pos, pum, qin, Rcd-1, Rcd-1r, Regnase-1, Rga, roq, smg, spn-E,
Tailor, tapas, tej, Tis11, twin

Identifier: GO:0061157
Parent terms: is a negative regulation of gene expression; is a regulation of mRNA stability; is a RNA destabilization; is a positive regulation of mRNA catabolic process
Child terms with annotated genes: nuclear-transcribed mRNA catabolic process, deadenylation-dependent decay (32); miRNA-mediated gene silencing by mRNA destabilization (30); 3'-UTR-mediated mRNA destabilization (5); siRNA-mediated gene silencing by mRNA destabilization (1); piRNA-mediated gene silencing by mRNA destabilization (12); transposable element silencing by mRNA destabilization (10); polyuridylation-dependent mRNA catabolic process (2)
